Phenotype: Scoliosis
Organism: Homo sapiens
Source: Human Phenotype Ontology gene annotations (part 1 of 4)
The presence of an abnormal lateral curvature of the spine.
Identifier: HP:0002650
Parent terms: is a Abnormal curvature of the vertebral column
Child terms with annotated genes: Kyphoscoliosis (201); Thoracic scoliosis (55); Thoracolumbar scoliosis (48); Progressive congenital scoliosis (2)

Genes with this phenotype in their diseases (1087):
- ABCC6 (ATP binding cassette subfamily C member 6): pseudoxanthoma elasticum (OMIM:177850)
- ABCC9: intellectual disability and myopathy syndrome (OMIM:619719, 1/6)
- ABHD16A: spastic paraplegia 86, autosomal recessive (OMIM:619735, 1/4)
- ABL1: congenital heart defects and skeletal malformations syndrome (OMIM:617602, 3/6)
- ACADS: short chain acyl-CoA dehydrogenase deficiency (OMIM:201470)
- ACBD6: neurodevelopmental disorder with progressive movement abnormalities (OMIM:620785, 3/27)
- ACD: Dyskeratosis congenita (ORPHA:1775, occasional)
- ACP5 (acid phosphatase 5, tartrate resistant): Spondyloenchondrodysplasia with immune dysregulation (OMIM:607944, 1/4)
- ACTA1: congenital myopathy 2a, typical, autosomal dominant (OMIM:161800); Rigid spine syndrome (ORPHA:97244, very frequent); Typical nemaline myopathy (ORPHA:171436, occasional); 3 more
- ACTA2: Familial thoracic aortic aneurysm and aortic dissection (ORPHA:91387, occasional)
- ACTB: Becker Nevus Syndrome (OMIM:604919); Becker nevus syndrome (ORPHA:64755, occasional); Developmental malformations-deafness-dystonia syndrome (ORPHA:79107, very frequent); 1 more
- ACTG1: Baraitser-Winter cerebrofrontofacial syndrome (ORPHA:2995, occasional)
- ACTN2: myopathy, congenital, with structured cores and z-line abnormalities (OMIM:618654)
- ACVR1: fibrodysplasia ossificans progressiva (OMIM:135100); Fibrodysplasia ossificans progressiva (ORPHA:337, frequent)
- ADAMTS10: Weill-Marchesani syndrome 1 (OMIM:277600)
- ADAMTS15: arthrogryposis, distal, type 12 (OMIM:620545, 3/5)
- ADAMTS2: Dermatosparaxis Ehlers-Danlos syndrome (ORPHA:1901, frequent)
- ADAMTSL2: Dermatosparaxis Ehlers-Danlos syndrome (ORPHA:1901, frequent)
- ADAR: Aicardi-Goutières syndrome (ORPHA:51, occasional)
- ADNP (activity dependent neuroprotector homeobox): ADNP-related multiple congenital anomalies - intellectual disability - autism spectrum disorder (OMIM:615873, 1/10)
- AFF3: KINSSHIP syndrome (OMIM:619297, 8/18)
- AFG2A: microcephaly-intellectual disability-sensorineural hearing loss-epilepsy-abnormal muscle tone syndrome (OMIM:616577, 4/14); Microcephaly-intellectual disability-sensorineural hearing loss-epilepsy-abnormal muscle tone syndrome (ORPHA:457351, very rare)
- AFG2B: neurodevelopmental disorder with hearing loss and spasticity (OMIM:619616, 7/25)
- AGA: Aspartylglucosaminuria (ORPHA:93, very frequent); aspartylglucosaminuria (OMIM:208400)
- AHDC1: AHDC1-related intellectual disability-obstructive sleep apnea-mild dysmorphism syndrome (ORPHA:412069, occasional); AHDC1-related intellectual disability - obstructive sleep apnea - mild dysmorphism syndrome (OMIM:615829, 16/39)
- AHI1: Joubert syndrome with ocular anomaly (ORPHA:220493, occasional); Isolated Joubert syndrome (ORPHA:475, occasional)
- AHSG: Alopecia-intellectual disability syndrome (ORPHA:2850, occasional)
- AIFM1: X-linked Charcot-Marie-Tooth disease type 4 (ORPHA:101078, frequent)
- AKT1: Proteus syndrome (ORPHA:744, very frequent)
- ALDH18A1: Autosomal dominant cutis laxa (ORPHA:90348, occasional); ALDH18A1-related de Barsy syndrome (OMIM:219150)
- ALDH3A2: Sjögren-Larsson syndrome (ORPHA:816, very rare)
- ALG1: ALG1-CDG (ORPHA:79327, frequent)
- ALG11: ALG11-CDG (ORPHA:280071, occasional)
- ALG12: ALG12-CDG (ORPHA:79324, occasional)
- ALG13: developmental and epileptic encephalopathy, 36 (OMIM:300884, 1/1)
- ALG14 (ALG14 UDP-N-acetylglucosaminyltransferase subunit): Congenital myasthenic syndrome with glycosylation defect (ORPHA:353327, occasional)
- ALG2: congenital myasthenic syndrome 14 (OMIM:616228, occasional); Congenital myasthenic syndrome with glycosylation defect (ORPHA:353327, occasional)
- ALG6: ALG6-CDG (ORPHA:79320, occasional)
- ALMS1: Alstrom syndrome (OMIM:203800)
- ALS2: amyotrophic lateral sclerosis type 2, juvenile (OMIM:205100, 2/3); infantile-onset ascending hereditary spastic paralysis (OMIM:607225); Juvenile amyotrophic lateral sclerosis (ORPHA:300605, occasional)
- ALX3: Frontorhiny (ORPHA:391474, frequent)
- AMER1: Osteopathia striata-cranial sclerosis syndrome (ORPHA:2780, frequent); osteopathia striata with cranial sclerosis (OMIM:300373, 23%)
- AMOTL1 (angiomotin like 1): craniofaciocardiohepatic syndrome (OMIM:621192, 3/13)
- ANKRD11: KBG syndrome (ORPHA:2332, frequent); 16q24.3 microdeletion syndrome (ORPHA:261250, occasional)
- ANKRD17: Chopra-Amiel-Gordon syndrome (OMIM:619504, 3/34)
- ANO5 (anoctamin 5): Gnathodiaphyseal dysplasia (ORPHA:53697, occasional)
- ANTXR1: GAPO syndrome (OMIM:230740)
- AP1S2: syndromic X-linked intellectual disability 5 (OMIM:304340); Fried syndrome (ORPHA:85335, frequent)
- APC: Cenani-Lenz syndrome (ORPHA:3258, occasional)
- APC2 (APC regulator of Wnt signaling pathway 2): Sotos syndrome (ORPHA:821, frequent)
- APTX: ataxia, early-onset, with oculomotor apraxia and hypoalbuminemia (OMIM:208920, 6/12)
- ARF1: Periventricular nodular heterotopia (ORPHA:98892, very frequent)
- ARFGEF2: Periventricular nodular heterotopia (ORPHA:98892, very frequent)
- ARHGAP19: Charcot-Marie-Tooth disease type 2KK (OMIM:621466, 1/2)
- ARID1A (AT-rich interaction domain 1A): Coffin-Siris syndrome (ORPHA:1465, frequent)
- ARID1B: Coffin-Siris syndrome (ORPHA:1465, frequent); Coffin-Siris syndrome 1 (OMIM:135900)
- ARID2: Coffin-Siris syndrome (ORPHA:1465, frequent)
- ARL13B: Isolated Joubert syndrome (ORPHA:475, occasional)
- ARL3: Isolated Joubert syndrome (ORPHA:475, occasional)
- ARL6 (ARF like GTPase 6): Bardet-Biedl syndrome 1 (OMIM:209900, 1/10)
- ARL6IP6: Cutis marmorata telangiectatica congenita (ORPHA:1556, occasional)
- ARMC9: Isolated Joubert syndrome (ORPHA:475, occasional)
- ARPC4: developmental delay, language impairment, and ocular abnormalities (OMIM:620141, 1/7)
- ARPC5: immunodeficiency 113 with autoimmunity and autoinflammation (OMIM:620565, 2/2)
- ARSK: mucopolysaccharidosis, type 10 (OMIM:619698, 3/4)
- ARVCF: 22q11.2 deletion syndrome (ORPHA:567, frequent)
- ARX: Corpus callosum agenesis-abnormal genitalia syndrome (ORPHA:2508, frequent); corpus callosum agenesis-abnormal genitalia syndrome (OMIM:300004)
- ASAH1: spinal muscular atrophy-progressive myoclonic epilepsy syndrome (OMIM:159950, 2/6); Spinal muscular atrophy-progressive myoclonic epilepsy syndrome (ORPHA:2590, occasional)
- ASXL2: Shashi-Pena syndrome (OMIM:617190, 1/6)
- ASXL3: Bainbridge-Ropers syndrome (OMIM:615485, 1/12); Bainbridge-Ropers syndrome (ORPHA:352577, occasional)
- ATAD3A: Ocular anomalies-axonal neuropathy-developmental delay syndrome (ORPHA:496790, occasional); Harel-Yoon syndrome (OMIM:617183, 1/8)
- ATL1 (atlastin GTPase 1): hereditary spastic paraplegia 3A (OMIM:182600)
- ATN1: congenital hypotonia, epilepsy, developmental delay, and digital anomalies (OMIM:618494, 2/8)
- ATP13A2: Juvenile amyotrophic lateral sclerosis (ORPHA:300605, occasional)
- ATP2B1: intellectual developmental disorder, autosomal dominant 66 (OMIM:619910, 2/12)
- ATP6AP2: X-linked intellectual disability, Hedera type (ORPHA:93952, occasional)
- ATP6V0A2 (ATPase H+ transporting V0 subunit a2): wrinkly skin syndrome (OMIM:278250); autosomal recessive cutis laxa type 2A (OMIM:219200)
- ATP7A: Occipital horn syndrome (ORPHA:198, occasional)
- ATR: Seckel syndrome (ORPHA:808, occasional); Seckel syndrome 1 (OMIM:210600)
- ATRIP: Seckel syndrome (ORPHA:808, occasional)
- ATRX: X-linked alpha-thalassemia-intellectual disability syndrome (ORPHA:847, occasional); alpha-thalassemia/impaired intellectual development syndrome, X-linked (OMIM:301040, 1/1)
- ATXN7L3: Harel-Tora neurodevelopmental syndrome (OMIM:621377, 1/1)
- AUTS2: autism spectrum disorder due to AUTS2 deficiency (OMIM:615834, 2/11); Autism spectrum disorder due to AUTS2 deficiency (ORPHA:352490, occasional)
- B3GALT6: B3GALT6-related spondylodysplastic Ehlers-Danlos syndrome (ORPHA:536467, occasional)
- B3GAT3: Larsen-like syndrome, B3GAT3 type (OMIM:245600)
- B3GLCT: Peters plus syndrome (OMIM:261540)
- B4GALNT1: hereditary spastic paraplegia 26 (OMIM:609195, 10/15); Autosomal recessive spastic paraplegia type 26 (ORPHA:101006, occasional)
- B4GALT7: Ehlers-Danlos syndrome, spondylodysplastic type, 1 (OMIM:130070, 7/32)
- B9D1: Isolated Joubert syndrome (ORPHA:475, occasional)
- B9D2: Isolated Joubert syndrome (ORPHA:475, occasional)
- BAG3: myofibrillar myopathy 6 (OMIM:612954, 1/3)
- BANF1: Nestor-Guillermo progeria syndrome (OMIM:614008, 2/2)
- BAP1: Kury-Isidor syndrome (OMIM:619762, 2/11)
- BAZ1B: Williams syndrome (ORPHA:904, occasional)
- BBS1 (Bardet-Biedl syndrome 1): Bardet-Biedl syndrome 1 (OMIM:209900, 1/10)
- BCL11A: 2p15p16.1 microdeletion syndrome (ORPHA:261349, occasional)
- BCOR: Oculofaciocardiodental syndrome (ORPHA:2712, occasional); Microphthalmia, Lenz type (ORPHA:568, occasional); microphthalmia, syndromic 2 (OMIM:300166, occasional); 1 more
- BDNF: WAGR syndrome (ORPHA:893, occasional)
- BICD2: autosomal dominant childhood-onset proximal spinal muscular atrophy with contractures (OMIM:615290, 2/18); spinal muscular atrophy, lower extremity-predominant, 2b, prenatal onset, autosomal dominant (OMIM:618291)
- BICRA: Coffin-Siris syndrome 12 (OMIM:619325, 2/11)
- BIN1: myopathy, centronuclear, 2 (OMIM:255200)
- BMP1: osteogenesis imperfecta type 13 (OMIM:614856, 1/2)
- BMPR1B (bone morphogenetic protein receptor type 1B): Brachydactyly type A1 (ORPHA:93388, occasional)
- BORCS8 (BLOC-1 related complex subunit 8): neurodegeneration, infantile-onset, with optic atrophy and brain abnormalities (OMIM:620987, 3/5)
- BPTF: 17q24.2 microdeletion syndrome (ORPHA:529962, frequent)
- BRAF: Noonan syndrome with multiple lentigines (ORPHA:500, occasional); Noonan syndrome 7 (OMIM:613706, 5/5); cardiofaciocutaneous syndrome 1 (OMIM:115150, 4/18); 2 more
- BRCA1: Fanconi anemia (ORPHA:84, frequent)
- BRCA2 (BRCA2 DNA repair associated): Fanconi anemia (ORPHA:84, frequent)
- BRD4: Cornelia de Lange syndrome 6 (OMIM:620568, 2/2)
- BRF1: Cerebellar-facial-dental syndrome (ORPHA:444072, very frequent); cerebellar-facial-dental syndrome (OMIM:616202, 6/6)
- BRIP1: Fanconi anemia (ORPHA:84, frequent)
- BUD23: Williams syndrome (ORPHA:904, occasional)
- C1R: Ehlers-Danlos syndrome, periodontal type 1 (OMIM:130080, 9/27)
- C1S: Ehlers-Danlos syndrome, periodontal type 2 (OMIM:617174, 14/51)
- CACHD1: Davis-Wells syndrome (OMIM:621566, 1/6)
- CACNA1G: Spinocerebellar ataxia type 42 (ORPHA:458803, occasional)
- CACNA1S: congenital myopathy 18 (OMIM:620246, 5/11)
- CADM3: Charcot-Marie-Tooth disease, axonal, type 2FF (OMIM:619519, 1/4)
- CAMSAP1: cortical dysplasia, complex, with other brain malformations 12 (OMIM:620316, 1/7)
- CAMTA1: cerebellar dysfunction with variable cognitive and behavioral abnormalities (OMIM:614756, 1/3)
- CANT1: Desbuquois dysplasia 1 (OMIM:251450, 3/4); Desbuquois syndrome (ORPHA:1425, frequent)
- CAPN1: autosomal recessive spastic paraplegia type 76 (OMIM:616907, 1/8); Autosomal recessive spastic paraplegia type 76 (ORPHA:488594, occasional)
- CAPRIN1: neurodegeneration, childhood-onset, with cerebellar ataxia and cognitive decline (OMIM:620636, 1/2)
- CASK: syndromic X-linked intellectual disability Najm type (OMIM:300749, 2/6); X-linked intellectual disability, Najm type (ORPHA:163937, occasional); FG syndrome 4 (OMIM:300422, 2/8)
- CASZ1: 1p36 deletion syndrome (ORPHA:1606, occasional)
- CAVIN1: congenital generalized lipodystrophy type 4 (OMIM:613327, 2/5)
- CBL: Noonan syndrome (ORPHA:648, frequent)
- CBS: Homocystinuria due to cystathionine beta-synthase deficiency (ORPHA:394, frequent); classic homocystinuria (OMIM:236200)
- CBY1: Isolated Joubert syndrome (ORPHA:475, occasional)
- CC2D2A: Joubert syndrome with oculorenal defect (ORPHA:2318, occasional); Joubert syndrome with hepatic defect (ORPHA:1454, occasional); Joubert syndrome 9 (OMIM:612285, 2/20)
- CCBE1: Hennekam lymphangiectasia-lymphedema syndrome 1 (OMIM:235510)
- CCDC22: Ritscher-Schinzel syndrome 2 (OMIM:300963); 3C syndrome (ORPHA:7, frequent)
- CCDC28B: Bardet-Biedl syndrome 1 (OMIM:209900, 1/10)
- CCDC47: trichohepatoneurodevelopmental syndrome (OMIM:618268, 2/4)
- CCDC8: 3M syndrome (ORPHA:2616, occasional)
- CCM2: Familial cerebral cavernous malformation (ORPHA:221061, frequent)
- CCN2: spondyloepimetaphyseal dysplasia, Li-Shao-Li type (OMIM:621099, 1/1)
- CCN6: Progressive pseudorheumatoid dysplasia (ORPHA:1159, frequent)
- CD96: C syndrome (OMIM:211750)
- CDC42: Takenouchi-Kosaki syndrome (OMIM:616737); Takenouchi-Kosaki syndrome (ORPHA:487796, frequent)
- CDC42BPB: Chilton-Okur-Chung neurodevelopmental syndrome (OMIM:619841, 1/14)
- CDC45: Meier-Gorlin syndrome 7 (OMIM:617063, 1/15)
- CDK13: congenital heart defects, dysmorphic facial features, and intellectual developmental disorder (OMIM:617360, 1/7)
- CDK19: developmental and epileptic encephalopathy, 87 (OMIM:618916, 1/3)
- CDKL5: CDKL5-deficiency disorder (ORPHA:505652, occasional); Atypical Rett syndrome (ORPHA:3095, occasional); developmental and epileptic encephalopathy, 2 (OMIM:300672, 4/5)
- CDON: Midline interhemispheric variant of holoprosencephaly (ORPHA:93926, occasional); Lobar holoprosencephaly (ORPHA:93924, occasional); Alobar holoprosencephaly (ORPHA:93925, occasional); 2 more
- CENPE: Seckel syndrome (ORPHA:808, occasional)
- CENPT (centromere protein T): short stature and microcephaly with genital anomalies (OMIM:618702, 1/2)
- CEP104: Isolated Joubert syndrome (ORPHA:475, occasional)
- CEP120: Joubert syndrome with ocular anomaly (ORPHA:220493, occasional); Isolated Joubert syndrome (ORPHA:475, occasional)
- CEP152: Seckel syndrome (ORPHA:808, occasional); Seckel syndrome 5 (OMIM:613823, 1/7)
- CEP290 (centrosomal protein 290): Joubert syndrome with oculorenal defect (ORPHA:2318, occasional)
- CEP295: Seckel syndrome (ORPHA:808, occasional)
- CEP41 (centrosomal protein 41): Joubert syndrome with ocular anomaly (ORPHA:220493, occasional); Isolated Joubert syndrome (ORPHA:475, occasional)
- CEP63: Seckel syndrome (ORPHA:808, occasional)
- CFAP410: axial spondylometaphyseal dysplasia (OMIM:602271, 8/18)
- CFL2: Typical nemaline myopathy (ORPHA:171436, occasional)
- CHD3: Snijders Blok-Campeau syndrome (OMIM:618205, 2/35)
- CHD7: CHARGE syndrome (ORPHA:138, occasional); CHARGE syndrome (OMIM:214800)
- CHKA: neurodevelopmental disorder with microcephaly, movement abnormalities, and seizures (OMIM:620023, 3/6)
- CHMP1A: pontocerebellar hypoplasia type 8 (OMIM:614961, 1/6)
- CHRM3: Prune belly syndrome (ORPHA:2970, occasional)
- CHRNA1: myasthenic syndrome, congenital, 1B, fast-channel (OMIM:608930)
- CHRNG: Autosomal recessive multiple pterygium syndrome (ORPHA:2990, very frequent); autosomal recessive multiple pterygium syndrome (OMIM:265000, 8/13)
- CHST11: osteochondrodysplasia, brachydactyly, and overlapping malformed digits (OMIM:618167, 5/6)
- CHST14: Musculocontractural Ehlers-Danlos syndrome (ORPHA:2953, very frequent); Ehlers-Danlos syndrome, musculocontractural type 1 (OMIM:601776, 6/6)
- CHST3 (carbohydrate sulfotransferase 3): spondyloepiphyseal dysplasia with congenital joint dislocations (OMIM:143095, 9/9); CHST3-related skeletal dysplasia (ORPHA:263463, very frequent); Larsen-like syndrome, B3GAT3 type (OMIM:245600)
- CHUK: cocoon syndrome (OMIM:613630, 1/1)
- CIC: intellectual developmental disorder, autosomal dominant 45 (OMIM:617600, 1/5)
- CLCF1: Crisponi syndrome (ORPHA:1545, very frequent)
- CLCN4: intellectual disability, X-linked 49 (OMIM:300114, occasional); CLCN4-related X-linked intellectual disability syndrome (ORPHA:485350, occasional)
- CLCN7: Albers-Schönberg osteopetrosis (ORPHA:53, frequent)
- CLIP2 (CAP-Gly domain containing linker protein 2): Williams syndrome (ORPHA:904, occasional)
- CNOT2: intellectual developmental disorder with nasal speech, dysmorphic facies, and variable skeletal anomalies (OMIM:618608, 1/4)
- COL10A1: Schmid metaphyseal chondrodysplasia (OMIM:156500, 1/7)
- COL12A1 (collagen type XII alpha 1 chain): Ullrich congenital muscular dystrophy (ORPHA:75840, frequent); Myopathic Ehlers-Danlos syndrome (ORPHA:536516, occasional); Bethlem muscular dystrophy (ORPHA:610, occasional)
- COL13A1: Synaptic congenital myasthenic syndrome (ORPHA:98915, occasional)
- COL1A1: Ehlers-Danlos syndrome, arthrochalasia type (OMIM:130060); osteogenesis imperfecta type 4 (OMIM:166220); Arthrochalasia Ehlers-Danlos syndrome (ORPHA:1899, frequent); 4 more
- COL1A2 (collagen type I alpha 2 chain): osteogenesis imperfecta type 4 (OMIM:166220); Ehlers-Danlos syndrome, arthrochalasia type, 2 (OMIM:617821); Arthrochalasia Ehlers-Danlos syndrome (ORPHA:1899, frequent); 1 more
- COL25A1: Neurogenic arthrogryposis multiplex congenita (ORPHA:1143, occasional)
- COL27A1: Steel syndrome (OMIM:615155, 2/2)
- COL2A1: spondyloepiphyseal dysplasia with metatarsal shortening (OMIM:609162); Dysspondyloenchondromatosis (ORPHA:85198, very frequent); Spondyloepiphyseal dysplasia congenita (ORPHA:94068, very frequent); 6 more
- COL3A1: Acrogeria (ORPHA:2500, frequent)
- COL5A1: Classical Ehlers-Danlos syndrome (ORPHA:287, occasional); Multifocal Fibromuscular Dysplasia (OMIM:619329, 1/6)
- COL5A2: Classical Ehlers-Danlos syndrome (ORPHA:287, occasional)
- COL6A1: Ullrich congenital muscular dystrophy 1A (OMIM:254090, 12/15); Bethlem myopathy 1A (OMIM:158810, 1/3); Ullrich congenital muscular dystrophy (ORPHA:75840, frequent); 1 more
- COL6A2: Ullrich congenital muscular dystrophy (ORPHA:75840, frequent); Ullrich congenital muscular dystrophy 1B (OMIM:620727, 3/7); Bethlem muscular dystrophy (ORPHA:610, occasional)
- COL6A3: Ullrich congenital muscular dystrophy (ORPHA:75840, frequent); Bethlem muscular dystrophy (ORPHA:610, occasional)
- COL9A1: Stickler syndrome, type 4 (OMIM:614134, 1/3); Autosomal recessive Stickler syndrome (ORPHA:250984, occasional)
- COL9A2: Autosomal recessive Stickler syndrome (ORPHA:250984, occasional)
- COL9A3: Autosomal recessive Stickler syndrome (ORPHA:250984, occasional)
- COLEC10: 3MC syndrome (ORPHA:293843, frequent)
- COLEC11: 3MC syndrome (ORPHA:293843, frequent)
- COLQ: Synaptic congenital myasthenic syndrome (ORPHA:98915, occasional); congenital myasthenic syndrome 5 (OMIM:603034)
- COMP: pseudoachondroplasia (OMIM:177170, 6/6); Pseudoachondroplasia (ORPHA:750, occasional)
- COMT: 22q11.2 deletion syndrome (ORPHA:567, frequent)
- COPZ1: severe congenital neutropenia 12 (OMIM:621439, 1/1)
- COQ4: neonatal encephalomyopathy-cardiomyopathy-respiratory distress syndrome (OMIM:616276, 1/1)
- COQ6: Full schwannomatosis (ORPHA:93921, occasional)
- COX8A: mitochondrial complex IV deficiency, nuclear type 15 (OMIM:619059, 1/1)
- CPAP: Seckel syndrome (ORPHA:808, occasional)
- CPLANE1: Isolated Joubert syndrome (ORPHA:475, occasional)
- CPLX1 (complexin 1): Wolf-Hirschhorn syndrome (OMIM:194190, frequent); Wolf-Hirschhorn syndrome (ORPHA:280, frequent)
- CREBBP: Menke-Hennekam syndrome 1 (OMIM:618332, 6/24); Rubinstein-Taybi syndrome due to CREBBP mutations (OMIM:180849); Menke-Hennekam syndrome (ORPHA:592574, occasional)
- CRIPTO: Midline interhemispheric variant of holoprosencephaly (ORPHA:93926, occasional); Lobar holoprosencephaly (ORPHA:93924, occasional); Alobar holoprosencephaly (ORPHA:93925, occasional); 2 more
- CRLF1: Crisponi syndrome (ORPHA:1545, very frequent)
- CRNKL1: progressive microcephaly with simplified gyral pattern and cerebellar hypoplasia (OMIM:621436, 1/1)
- CRTAP (cartilage associated protein): osteogenesis imperfecta type 7 (OMIM:610682, 4/5); Cole-Carpenter syndrome (ORPHA:2050, frequent)
- CSGALNACT1: Desbuquois syndrome (ORPHA:1425, frequent); skeletal dysplasia, mild, with joint laxity and advanced bone age (OMIM:618870, 2/2)
- CSNK2A1: Okur-Chung neurodevelopmental syndrome (OMIM:617062, 1/5)
- CSPP1: Isolated Joubert syndrome (ORPHA:475, occasional)
- CTBP1: Wolf-Hirschhorn syndrome (OMIM:194190, frequent); Wolf-Hirschhorn syndrome (ORPHA:280, frequent)
- CTC1: cerebroretinal microangiopathy with calcifications and cysts 1 (OMIM:612199); Dyskeratosis congenita (ORPHA:1775, occasional)
- CTCF: CTCF-related neurodevelopmental disorder (OMIM:615502, 1/46)
- CTDP1: Congenital cataracts-facial dysmorphism-neuropathy syndrome (ORPHA:48431, frequent)
- CTNNB1: severe intellectual disability-progressive spastic diplegia syndrome (OMIM:615075, 2/4); Osteopathia striata-cranial sclerosis syndrome (ORPHA:2780, frequent)
- CTNND2: Monosomy 5p syndrome (ORPHA:281, frequent)
- CTSK: pycnodysostosis (OMIM:265800); Pycnodysostosis (ORPHA:763, occasional)
- CUL4B: X-linked intellectual disability, Cabezas type (ORPHA:85293, frequent)
- CUL7: 3M syndrome (ORPHA:2616, occasional)
- CYP7B1: Autosomal recessive spastic paraplegia type 5A (ORPHA:100986, very rare); hereditary spastic paraplegia 5A (OMIM:270800, 2/16)
- DACT1: Townes-Brocks syndrome 2 (OMIM:617466)
- DCC: Horizontal gaze palsy with progressive scoliosis (ORPHA:2744, very frequent); gaze palsy, familial horizontal, with progressive scoliosis, 2 (OMIM:617542, 3/4)
- DCHS1: van Maldergem syndrome 1 (OMIM:601390)
- DCX: Lissencephaly type 1 due to doublecortin gene mutation (ORPHA:2148, occasional)
- DDHD1: Autosomal recessive spastic paraplegia type 28 (ORPHA:101008, frequent); hereditary spastic paraplegia 28 (OMIM:609340)
- DDR2: spondyloepimetaphyseal dysplasia-short limb-abnormal calcification syndrome (OMIM:271665)
- DDRGK1: spondyloepimetaphyseal dysplasia, Shohat type (OMIM:602557); Spondyloepimetaphyseal dysplasia, Shohat type (ORPHA:93352, frequent)
- DDX3X: intellectual disability, X-linked 102 (OMIM:300958, 4/38); X-linked intellectual disability-hypotonia-movement disorder syndrome (ORPHA:457260, occasional)
- DDX59 (DEAD-box helicase 59): Orofaciodigital syndrome type 5 (ORPHA:2919, occasional); orofaciodigital syndrome V (OMIM:174300, 1/6)
- DDX6: intellectual developmental disorder with impaired language and dysmorphic facies (OMIM:618653, 1/4)
- DEGS1: leukodystrophy, hypomyelinating, 18 (OMIM:618404)
- DHCR7: Smith-Lemli-Opitz syndrome (ORPHA:818, occasional)
- DHRSX: congenital disorder of glycosylation, type 1DD (OMIM:301133, 2/4)
- DHX30: neurodevelopmental disorder with severe motor impairment and absent language (OMIM:617804, 1/12)
- DHX37: neurodevelopmental disorder with brain anomalies and with or without vertebral or cardiac anomalies (OMIM:618731, 2/5)
- DISP1: Midline interhemispheric variant of holoprosencephaly (ORPHA:93926, occasional); Lobar holoprosencephaly (ORPHA:93924, occasional); Alobar holoprosencephaly (ORPHA:93925, occasional); 2 more
- DKC1: Dyskeratosis congenita (ORPHA:1775, occasional)
- DKK1 (dickkopf Wnt signaling pathway inhibitor 1): Arnold-Chiari malformation type I (ORPHA:268882, frequent)
- DLG4: intellectual developmental disorder 62 (OMIM:618793, 3/3)
- DLK1: Temple syndrome due to maternal uniparental disomy of chromosome 14 (ORPHA:96184, occasional); Kagami-Ogata syndrome due to paternal uniparental disomy of chromosome 14 (ORPHA:96334, occasional); Temple syndrome due to paternal 14q32.2 hypomethylation (ORPHA:254531, occasional)
- DLL1: Midline interhemispheric variant of holoprosencephaly (ORPHA:93926, occasional); Lobar holoprosencephaly (ORPHA:93924, occasional); Alobar holoprosencephaly (ORPHA:93925, occasional); 2 more
- DLL3: Autosomal recessive spondylocostal dysostosis (ORPHA:2311, very frequent)
- DLX5: split hand-foot malformation 1 with sensorineural hearing loss (OMIM:220600, 1/2)
- DMD (dystrophin): Duchenne muscular dystrophy (OMIM:310200); Duchenne muscular dystrophy (ORPHA:98896, very frequent)
- DMPK: Congenital-onset Steinert myotonic dystrophy (ORPHA:589821, frequent)
- DMRT2: spondylocostal dysostosis 7 (OMIM:621523, 1/1)
- DNA2: Seckel syndrome (ORPHA:808, occasional)
- DNAJC30: Williams syndrome (ORPHA:904, occasional)
- DNAJC6: Atypical juvenile parkinsonism (ORPHA:391411, frequent)
- DNM1L: DNM1L-related encephalopathy due to mitochondrial and peroxisomal fission defect (ORPHA:330050, occasional)
- DNMT3A: Tatton-Brown-Rahman overgrowth syndrome (OMIM:615879, 4/13)
- DNMT3B: Facioscapulohumeral dystrophy (ORPHA:269, frequent)
- DOK7: Fetal akinesia deformation sequence (ORPHA:994, frequent)
- DPAGT1: DPAGT1-CDG (ORPHA:86309, occasional); congenital myasthenic syndrome 13 (OMIM:614750, 2/5); Congenital myasthenic syndrome with glycosylation defect (ORPHA:353327, occasional)
- DPF2: Coffin-Siris syndrome (ORPHA:1465, frequent)
- DPM2 (dolichyl-phosphate mannosyltransferase subunit 2, regulatory): congenital muscular dystrophy with intellectual disability and severe epilepsy (OMIM:615042); Congenital muscular dystrophy with intellectual disability and severe epilepsy (ORPHA:329178, frequent)
- DPP6: intellectual developmental disorder, autosomal dominant 33 (OMIM:616311, 1/6)
- DPYSL5 (dihydropyrimidinase like 5): Ritscher-Schinzel syndrome 4 (OMIM:619435, 5/8); 3C syndrome (ORPHA:7, frequent)
- DSE: Musculocontractural Ehlers-Danlos syndrome (ORPHA:2953, very frequent)
- DST: congenital myopathy 29 (OMIM:621510, 1/13)
- DSTYK: hereditary spastic paraplegia 23 (OMIM:270750, 1/4)
- DUX4 (double homeobox 4): Facioscapulohumeral dystrophy (ORPHA:269, frequent)
- DUX4L1: Facioscapulohumeral dystrophy (ORPHA:269, frequent)
- DVL1: autosomal dominant Robinow syndrome 2 (OMIM:616331, 4/11); Autosomal dominant Robinow syndrome (ORPHA:3107, occasional)
- DVL3 (dishevelled segment polarity protein 3): Autosomal dominant Robinow syndrome (ORPHA:3107, occasional); autosomal dominant Robinow syndrome 3 (OMIM:616894, 2/4)
- DYM: Smith-McCort dysplasia 1 (OMIM:607326); Dyggve-Melchior-Clausen disease (OMIM:223800, 13/17)
- DYNC2H1: asphyxiating thoracic dystrophy 3 (OMIM:613091)
- DYRK1A: Intellectual disability syndrome due to a DYRK1A point mutation (ORPHA:464311, occasional); DYRK1A-related intellectual disability syndrome due to 21q22.13q22.2 microdeletion (ORPHA:268261, occasional)
- EBP: X-linked chondrodysplasia punctata 2 (OMIM:302960, 3/8)
- ECEL1: distal arthrogryposis type 5D (OMIM:615065, 7/10)
- EED: Cohen-Gibson syndrome (OMIM:617561, 1/1)
- EFEMP1: cutis laxa, autosomal recessive, type 1d (OMIM:620780, 2/4)
- EFEMP2: Familial thoracic aortic aneurysm and aortic dissection (ORPHA:91387, occasional)
- EFNB1: Craniofrontonasal dysplasia (ORPHA:1520, frequent); craniofrontonasal syndrome (OMIM:304110, 1/5)
- EGR2: Charcot-Marie-Tooth disease type 3 (OMIM:145900, 1/1)
- EIF4H: Williams syndrome (ORPHA:904, occasional)
- ELN: Autosomal dominant cutis laxa (ORPHA:90348, occasional); Williams syndrome (ORPHA:904, occasional); Familial thoracic aortic aneurysm and aortic dissection (ORPHA:91387, occasional)
- ELP1: Riley-Day syndrome (OMIM:223900); Familial dysautonomia (ORPHA:1764, frequent)
- EMC1: Global developmental delay-visual anomalies-progressive cerebellar atrophy-truncal hypotonia syndrome (ORPHA:480898, frequent); cerebellar atrophy, visual impairment, and psychomotor retardation; (OMIM:616875, 5/7)
- EMD: X-linked Emery-Dreifuss muscular dystrophy (ORPHA:98863, occasional)
- EP300: Rubinstein-Taybi syndrome due to CREBBP mutations (OMIM:180849)
- EPG5: neurodevelopmental disorder with parkinsonism or other movement abnormalities (OMIM:621506, 5/5)
- ERCC1: Cockayne syndrome type 2 (ORPHA:90322, occasional)
- ERCC4: Fanconi anemia (ORPHA:84, frequent); Cockayne syndrome type 1 (ORPHA:90321, frequent); XFE progeroid syndrome (OMIM:610965, 1/1); 1 more
- ERCC6: Cockayne syndrome type 3 (ORPHA:90324, occasional); Cockayne syndrome type 1 (ORPHA:90321, frequent); Cockayne syndrome type 2 (ORPHA:90322, occasional)
- ERCC8 (ERCC excision repair 8, CSA ubiquitin ligase complex subunit): Cockayne syndrome type 3 (ORPHA:90324, occasional); Cockayne syndrome type 1 (ORPHA:90321, frequent); Cockayne syndrome type 2 (ORPHA:90322, occasional)
- ERGIC1: Neurogenic arthrogryposis multiplex congenita (ORPHA:1143, occasional)
- ERI1: spondyloepimetaphyseal dysplasia, Guo-Campeau type (OMIM:620663, 1/1)
- ERLIN1: Juvenile amyotrophic lateral sclerosis (ORPHA:300605, occasional)
- ERLIN2 (ER lipid raft associated 2): spastic paraplegia 18b, autosomal recessive (OMIM:611225); spastic paraplegia 18a, autosomal dominant (OMIM:620512, 1/5)
- ERMARD (ER membrane associated RNA degradation): 6q terminal deletion syndrome (ORPHA:75857, occasional); Periventricular nodular heterotopia (ORPHA:98892, very frequent)
- ESCO2: Juberg-Hayward syndrome (ORPHA:2319, frequent)
- EXOC6B: spondyloepimetaphyseal dysplasia with joint laxity, type 3 (OMIM:618395, 2/2)
- EXOSC5: cerebellar ataxia, brain abnormalities, and cardiac conduction defects (OMIM:619576, 1/2)
- EXT2: Seizures-scoliosis-macrocephaly syndrome (ORPHA:466926, frequent); seizures-scoliosis-macrocephaly syndrome (OMIM:616682, 3/3)
- EZH2: Weaver syndrome (OMIM:277590); Weaver syndrome (ORPHA:3447, occasional)
- FAAP100: Fanconi anemia (ORPHA:84, frequent)
